Disease: Congenital dyserythropoietic anemia, type I
Species: Homo sapiens
Database: DisGeNET, curated associations
UMLS: C0271933
Class: Disease or Syndrome

Associated genes (4):
- CDAN1 (codanin 1): score 0.78; CTD, GENOMICS_ENGLAND, ORPHANET, UNIPROT; 2 papers
- CDIN1 (CDAN1 interacting nuclease 1): score 0.50; CTD, ORPHANET; 1 papers
- SEC23B (SEC23 homolog B, COPII component): score 0.30; CTD; 1 papers
- KLF1 (KLF transcription factor 1): score 0.30; CTD; 0 papers
